# TG(22:4(7Z,10Z,13Z,16Z)/22:6(4Z,7Z,10Z,13Z,16Z,19Z)/18:4(6Z,9Z,12Z,15Z))

Organism: Homo sapiens
Source: Harmonizome dataset HMDB Metabolites of Enzymes
Set type: metabolite
Association: protein-metabolite associations by manual literature curation
Measurement: association by literature curation

Genes (34):
- MTTP (microsomal triglyceride transfer protein)
- CEL (carboxyl ester lipase)
- LIPG (lipase G, endothelial type)
- CPT1A (carnitine palmitoyltransferase 1A)
- CES1 (carboxylesterase 1)
- PNPLA3 (patatin like domain 3, 1-acylglycerol-3-phosphate O-acyltransferase)
- APOA1 (apolipoprotein A1)
- PNLIP (pancreatic lipase)
- APOC3 (apolipoprotein C3)
- LIPF (lipase F, gastric type)
- LPL (lipoprotein lipase)
- APOA4 (apolipoprotein A4)
- CETP (cholesteryl ester transfer protein)
- SLC27A1 (solute carrier family 27 member 1)
- MOGAT2 (monoacylglycerol O-acyltransferase 2)
- DGAT1 (diacylglycerol O-acyltransferase 1)
- P4HB (prolyl 4-hydroxylase subunit beta)
- MOGAT3 (monoacylglycerol O-acyltransferase 3)
- APOA5 (apolipoprotein A5)
- CPT2 (carnitine palmitoyltransferase 2)
- CPT1B (carnitine palmitoyltransferase 1B)
- CD36 (CD36 molecule (CD36 blood group))
- APOB (apolipoprotein B)
- MOGAT1 (monoacylglycerol O-acyltransferase 1)
- MGLL (monoglyceride lipase)
- PNPLA4 (patatin like domain 4, phospholipase and triacylglycerol lipase)
- PNLIPRP2 (pancreatic lipase related protein 2 (gene/pseudogene))
- APOE (apolipoprotein E)
- LIPC (lipase C, hepatic type)
- LIPE (lipase E, hormone sensitive type)
- DGAT2 (diacylglycerol O-acyltransferase 2)
- LIPA (lipase A, lysosomal acid type)
- PNLIPRP1 (pancreatic lipase related protein 1)
- PLB1 (phospholipase B1)

Link: http://www.hmdb.ca/metabolites/HMDB54895
